GO term: protein phosphatase type 2A complex
Species: Candidozyma auris
Database: Gene Ontology annotations
Description: A protein complex that has protein serine/threonine phosphatase activity that is polycation-stimulated (PCS), being directly stimulated by protamine, polylysine, or histone H1; it constitutes a subclass of several enzymes activated by different histones and polylysine, and consists of catalytic, scaffolding, and regulatory subunits. The catalytic and scaffolding subunits form the core enzyme, and the holoenzyme also includes the regulatory subunit.
Identifier: GO:0000159
Synonyms: PP2A complex
Parent terms: is a protein serine/threonine phosphatase complex
Aspect: cellular component
Evidence codes: IEA electronic annotation

Genes annotated directly (3):
- CJI97_000079: part of, IEA
- CJI97_000146: part of, IEA
- B9J08_000074: part of, IEA
